# positive regulation of autophagosome-lysosome fusion

Organism: Drosophila melanogaster
Source: Gene Ontology annotations
Aspect: biological process
Evidence codes: IMP mutant phenotype

Any process that activates or increases the rate which autophagosomes fuse with a vacuole (yeast) or lysosome (e.g. mammals and insects).

Genes annotated directly (1):
- CG14435 (uncharacterized protein): involved in, IMP PMID:38360932

Identifier: GO:0160177
Parent terms: is a positive regulation of vesicle fusion
Regulates: positively regulates autophagosome-lysosome fusion
